Organism: Homo sapiens
Source: Harmonizome dataset PFOCR Pathway Figure Associations 2024
Set type: pathway
Association: protein-pathway associations extracted from figures in published literature
Measurement: association by literature curation

Genes (19):
- CDK2 (cyclin dependent kinase 2)
- CDK4 (cyclin dependent kinase 4)
- CDK6 (cyclin dependent kinase 6)
- FBLN1 (fibulin 1)
- GPNMB (glycoprotein nmb)
- HNF4A (hepatocyte nuclear factor 4 alpha)
- MAGI2 (membrane associated guanylate kinase, WW and PDZ domain containing 2)
- MDM2 (MDM2 proto-oncogene)
- MYC (MYC proto-oncogene, bHLH transcription factor)
- PAPOLA (poly(A) polymerase alpha)
- PSMD11 (proteasome 26S subunit, non-ATPase 11)
- RHOD (ras homolog family member D)
- SF3B2 (splicing factor 3b subunit 2)
- SMAD2 (SMAD family member 2)
- SMAD3 (SMAD family member 3)
- SMAD4 (SMAD family member 4)
- SMAD9 (SMAD family member 9)
- TGFBR1 (transforming growth factor beta receptor 1)
- TGFBR2 (transforming growth factor beta receptor 2)

Set: PMC2688657__F1
Antigrowth signaling pathway and cluster around SMAD proteins (Pathway Figure Optical Character Recognition, )
Study: PMC2688657
Link: https://pfocr.wikipathways.org/figures/PMC2688657__F1.html
